Set: PMC6757264 F7
Species: Homo sapiens
Database: Enrichr library PFOCR Pathways 2023
Study: PMC6757264
Set type: genes read from a pathway figure of a published paper
Resource: https://pfocr.wikipathways.org/

Genes (14):
CD14, TNF, TAB2, FLNA, GCK, MPI, DAXX, NLK, JUN, FAS, SRF, ATF2, TRAF6, MAX
